GO term: ovulation
Species: Mus musculus
Database: Gene Ontology annotations
Description: The release of a mature ovum/oocyte from an ovary.
Identifier: GO:0030728
Parent terms: is a multicellular organismal reproductive process; part of female gamete generation
Child terms with annotated genes: ovulation from ovarian follicle (15)
Aspect: biological process
Evidence codes: IEA electronic annotation; IMP mutant phenotype; ISO sequence orthology; ISS sequence or structural similarity

Genes annotated directly (6):
- Alms1 (ALMS1, centrosome and basal body associated): acts upstream of or within, IMP PMID:16513793
- Ereg (epiregulin): involved in, ISS; ISO; IEA
- Gas2 (growth arrest specific 2): acts upstream of or within, IMP PMID:27734842
- Hpgd (hydroxyprostaglandin dehydrogenase 15 (NAD)): involved in, ISS
- Immp2l (IMP2 inner mitochondrial membrane peptidase-like (S. cerevisiae)): acts upstream of or within, IMP PMID:18094351
- Nrip1 (nuclear receptor interacting protein 1): involved in, IMP PMID:11100122

Further genes annotated to more specific terms (14):
Pde4d, Sirt1, Lep, Foxo3, Pgr, Agt, Oas1d, Mmp2, Afp, Adamts1, Pla2g4a, Mmp19, Nos3, Edn2
